abolished glutathione gamma-glutamylcysteinyltransferase activity
Schizosaccharomyces pombe, PomBase single-locus phenotype annotations

A molecular function phenotype in which glutathione gamma-glutamylcysteinyltransferase activity is absent.

Identifier: FYPO:0003505
Synonyms: glutathione gamma-glutamylcysteinyltransferase activity abolished
Parent terms: is a abolished catalytic activity; is a abnormal glutathione gamma-glutamylcysteinyltransferase activity

Genes whose perturbation gives this phenotype (1):
- pcs2 (phytochelatin synthetase): pcs2delta (deletion, Enzyme assay data) PMID:10369673
